Organism: Homo sapiens
Source: Enrichr library BioPlex 2017
Set type: proteins that physically interact with the named protein or belong to its complex
Resource: http://bioplex.hms.harvard.edu/

Genes (13):
- CLEC18A (C-type lectin domain family 18 member A)
- CLK3 (CDC like kinase 3)
- CNPY3 (canopy FGF signaling regulator 3)
- DNAAF11 (dynein axonemal assembly factor 11)
- IL1R2 (interleukin 1 receptor type 2)
- LRIG1 (leucine rich repeats and immunoglobulin like domains 1)
- LRRC27 (leucine rich repeat containing 27)
- P4HA3 (prolyl 4-hydroxylase subunit alpha 3)
- PPP1CA (protein phosphatase 1 catalytic subunit alpha)
- PPP1CC (protein phosphatase 1 catalytic subunit gamma)
- RBM23 (RNA binding motif protein 23)
- ZBTB44 (zinc finger and BTB domain containing 44)
- ZNF263 (zinc finger protein 263)

Set: SCRIB
